Organism: Macaca mulatta
Source: Gene Ontology annotations
Aspect: cellular component
Evidence codes: IBA biological aspect of ancestor; IEA electronic annotation

Genes annotated directly (1):
- ACAD9 (acyl-CoA dehydrogenase family member 9): part of, IBA; IEA

Genes annotated directly: part of, IEA (5):
ECSIT NDUFAF1 TMEM126B TMEM186 COA1

GO term: mitochondrial complex I intermediate assembly complex
A protein complex involved in mitochondrial respiratory chain complex I (MCI) assembly. The mitochondrial complex I intermediate assembly (MCIA) complex is an inner mitochondrial membrane complex required for the aggregation, arrangement and bonding together of the subunits of the ND2-module of MCI. In humans, the MCIA complex is formed from NDUFAF1, ACAD9, ECSIT, TMEM126B, TMEM186 and COA1.
Identifier: GO:0160295
Synonyms: MCIA complex; mitochondrial CI assembly complex
Parent terms: is a inner mitochondrial membrane protein complex
